Organism: Mus musculus
Source: miEAA, GO Annotations indirect mature

microRNAs (75):
mmu-miR-17-5p, mmu-miR-7b-5p, mmu-miR-130a-3p, mmu-miR-182-5p, mmu-let-7e-5p, mmu-miR-3065-5p, mmu-miR-3085-3p, mmu-miR-3064-5p, mmu-miR-291b-3p, mmu-miR-467f, mmu-miR-3097-5p, mmu-miR-342-3p, mmu-miR-362-3p, mmu-miR-669c-3p, mmu-miR-124-3p, mmu-miR-144-3p, mmu-miR-5627-5p, mmu-miR-466l-5p, mmu-miR-201-5p, mmu-miR-292a-5p, mmu-miR-466k, mmu-miR-465b-5p, mmu-miR-1896, mmu-miR-146a-3p, mmu-miR-877-5p,
mmu-miR-329-3p, mmu-miR-301a-3p, mmu-miR-212-3p, mmu-miR-466m-3p, mmu-miR-466c-3p, mmu-miR-125a-5p, mmu-miR-7017-5p, mmu-miR-466i-5p, mmu-miR-203-3p, mmu-miR-466o-3p, mmu-miR-141-3p, mmu-miR-465c-5p, mmu-miR-216a-5p, mmu-miR-142a-3p, mmu-miR-466d-5p, mmu-miR-200b-3p, mmu-miR-335-3p, mmu-miR-1a-3p, mmu-miR-466f-3p, mmu-miR-759, mmu-miR-20a-5p, mmu-miR-465a-5p, mmu-miR-200c-3p, mmu-miR-129-1-3p, mmu-miR-129-2-3p,
mmu-miR-16-5p, mmu-miR-15a-5p, mmu-miR-128-3p, mmu-miR-27a-3p, mmu-miR-210-3p, mmu-miR-466q, mmu-miR-22-3p, mmu-miR-146a-5p, mmu-miR-216b-5p, mmu-miR-433-3p, mmu-miR-290a-5p, mmu-miR-106b-5p, mmu-miR-129-5p, mmu-miR-9-5p, mmu-miR-29a-3p, mmu-miR-24-3p, mmu-miR-1b-5p, mmu-miR-202-3p, mmu-miR-466b-3p, mmu-miR-425-5p, mmu-miR-130b-3p, mmu-miR-5135, mmu-miR-324-3p, mmu-miR-466p-3p, mmu-miR-451a

microRNA set: positive regulation of interleukin-12 production (GO:0032735)
